Factor: E2F8 (E2F transcription factor 8)
Organism: Homo sapiens
Source: ChIP-Atlas target genes
Method: ChIP-seq peaks within 1 kb of the transcription start site, averaged over public experiments; at most 1,000 genes are listed

Genes ranked by mean peak score (1000):
PRKDC, MCM4, MCM3, INTS7, DTL, RBL1, RPS20, RNF121, LOC100133315, NOLC1, ING4, GBA1, FBXL20, SLX1B, SLX1A, BOLA2B, BOLA2, BOLA2-SMG1P6, ZNF687, RB1, FANCD2, ZNF655, NOP58, INKA2, DDX20,
MCM6, H4C15, H4C14, WEE1, CHEK1, RMI2, SRSF1, TK1, CDCA7, LTN1, MCM5, PSMC3IP, ATAD2, WDR83OS, WDR83, MCM7, AP4M1, UNG, HCN3, KNTC1, TRMT2A, RANBP1, SKIC2, NELFE, C19orf53,
ZGRF1, LARP7, ESYT1, RPS19, SLF1, KIAA0825, E2F3, ISY1-RAB43, ISY1, BRIP1, PIK3R4, UFD1, CDC45, ZMYND19, GINS2, CD2BP2, MRPL27, EME1, ZNF384, CASP8AP2, RIF1, SUMO1, H4C3, DHX40, SLBP,
CDC25A, RECQL, GOLT1B, SPC25, LMAN2, UBE3B, FAM222A, CENPH, AGFG2, RFC2, POLD3, PCNA, SF3B5, TIPIN, MTFR2, RFC3, PGBD4, EMC7, CDC6, RPL32, BRCA1, PSENEN, PRIM2, MYC, MLH1,
EPM2AIP1, NUP214, RPA2, CSTF2T, MSH6, USP37, CNOT9, RAD51, INO80B, TIMELESS, UMAD1, NPAS4, SNRPB, RFC4, PPM1D, BAZ1B, METTL2A, CDC23, CIAO3, ITGB3BP, EFCAB7, E2F2, DIAPH3, BROX, AIDA,
NDUFS3, KBTBD4, SNRPE, TMEM258, FEN1, GOLGA3, HIPK1, EXO1, ZNF408, ARHGAP1, FANCL, SYNGR4, RFWD3, TNPO3, MTMR9, PPIL2, COX8A, GPR137, PIM1, ZDHHC6, VTI1A, TMEM208, FBXL9P, AURKAIP1, CFDP1,
YJU2, CCAR2, GTF2H3, EIF2B1, MOCS3, DPM1, H2BC12, H2AC12, RPS14, TTC33, HAT1, WDR24, RMND1, DCPH1, CDK5RAP3, LAGE3, KLHL18, KIF9, EXOC1, PIH1D2, NKAPD1, C19orf48P, ZNF668, ZNF646, MFAP1,
POLD1, TMUB2, ADPRHL1, GINS3, EIF3D, SNRPC, FLAD1, CENPS-CORT, CENPS, PRRG2, NOSIP, CWC25, H4C9, XRCC2, USP32, SF3A3, TTC21B, H2AZ2, CDK11B, CCDC137, RAB5C, LIN52, ALDH6A1, METTL2B, CENPM,
SFSWAP, PCLAF, DDX49, COPE, GPANK1, CSNK2B, NUP155, RSPH3, MZT2A, MDC1, ZMAT2, ATL3, RTF2, ZFPL1, CDCA5, MTIF2, EIF1AD, BANF1, RFX1, GTF2A1, NR1H2, RRM1, PPIP5K2, GIN1, SRSF10,
DDX21, MTHFD1, PDS5A, EZH2, SNIP1, TBL3, AEN, RPS7, SLC39A9, ERH, ELOC, PEX16, NME1-NME2, NME1, ULK4, NUDCD3, CYCS, GABPB2, UQCC4, MMS22L, TSSC4, TPRA1, MCM2, KCNH4, NABP2,
GGCT, PRIM1, NUP107, RPL37, ZC3H10, SUZ12, SUPT7L, SLC4A1AP, FDXR, TRIM56, SSBP1, C6orf89, TRUB2, COQ4, ZRANB3, R3HDM1, NOL8, CENPP, ZNF367, CEP152, TTF1, RAD51AP1, FERRY3, XAB2, SMG7,
LUC7L2, VPS4B, DMAP1, PRKCSH, ODAD3, TUT1, DNAJC14, OARD1, NFYA, DDX11, DERL3, UHRF1, PPP1R11, STK11IP, RAD51B, HAUS5, DPM2, MICU1, PNPLA8, MCRS1, OXNAD1, DPH3, METTL6, EAF1, NME7,
BLZF1, TSSK6, NDUFA13, PEF1, UNC45A, KHDC4, MTERF1, ZNF165, TAF1C, RNF212B, RTTN, NSA2, GFM2, RPL9, LIAS, FAM32A, HSPE1-MOB4, HSPE1, HSPD1, CCDC174, RAD54L, VPS13B, PPIL3, NIF3L1, ING3,
DGCR8, TTI1, RPRD1B, PSMA1, PDE12, CDK5RAP2, ZNF524, FIZ1, NOL10, AQR, TMEM222, PIBF1, DIS3, THAP5, DNAJB9, IPPK, USPL1, HMGB1, MEIG1, AP2B1, ZKSCAN1, EXOSC9, PAXBP1, UTP3, DARS2,
CENPL, VPS52, RPS18, SF3B6, FAM228B, SCNM1, LYSMD1, UTP25, U2AF2, NUDT5, CDC123, MRPS31, SCYL3, UBE4A, MTOR, RARS2, ORC3, TOP3B, IPO11, CDK11A, E2F1, CSTF3, TPRKB, TXNL4B, DHX38,
USE1, FAM149B1, ECD, TCF19, CCHCR1, PSMC5, FTSJ3, UGGT1, GMNN, PPIL1, PRR3, GNL1, TIMM23, ZMPSTE24, ZBTB45, CACYBP, UTP23, RNF20, CCZ1B, TONSL, MCM10, ZBTB17, TBC1D15, PSMD7, ENDOV,
NSUN5, DSN1, STMN1, KCTD5, DMTF1, MSH2, SINHCAF, NOP16, HIGD2A, RPL27, MRPS18C, HELQ, LRIF1, PARG, MON1B, ILF3, TOPBP1, TF, REXO4, NUF2, FANCC, TSLIG2, ANP32E, RBM42, FCF1,
AREL1, DAZAP2, CDK5RAP1, SPATA2, TSLIG1, RBBP4, NDUFB3, HYCC2, TBX6, ATP6V1E1, MPDU1, LOC100996842, RPF1, PPP1R37, MSH5, SKA2, PRR11, USP30, GLYCTK, GRPEL2, KTI12, MTBP, MRPL13, WHR1, MMUT,
DXO, CENPQ, CHMP4B, MUL1, SLC33A1, IQGAP3, METTL15, KIF18A, NEMP1, UBAP2, E2F8, MRPL44, VMA12, POLDIP2, XRCC4, TMEM167A, XRCC5, HPS5, GTF2H1, ZFP62, KHK, TRA2B, POLR2M, RPLP2, CCNT1,
YIPF2, TIMM29, ARPC3, GALK2, DNMT1, COPS2, ZNF335, VPS25, RTEL1, TRIP4, TICRR, RBM34, RAB11B, KLHL20, STX4, CFAP298-TCP10L, CFAP298, MED23, MED15, TMEM230, AK2, HDAC6, ZNF622, L3MBTL2, GABPA,
ATP5PF, SMG8, NEURL4, TBC1D22A, WDR46, PFDN6, MRPS23, SEC22B, NOL12, MRPL24, MED20, BYSL, TCP1, PHB2, MRPL18, REXO5, ERI2, HNRNPL, PES1, PAK1IP1, C6orf52, FCHSD2, FAM76B, CEP57, AATF,
ZCWPW1, MEPCE, COPS3, SENP1, PFKM, RFC1, RPL29, TRMT6, MCM8, TMX2, MED19, UBR4, PEX12, LYPLA2, UBR7, GON7, VIPAS39, AHSA1, NOC4L, DDX51, PHRF1, NUP153, EXOSC4, TTI2, SUPT16H,
COPS7A, SF3B4, BMS1, AP3S2, PARP1, BRIX1, PSME3, RAD52, POLQ, MRPL16, SEC14L1, RPS26, UCHL5, RO60, PICK1, TOP3A, SMCR8, NCBP2AS2, NCBP2, ATP5MC1, WDR76, RABGEF1, GNAI2, RAB8A, CHM,
TFB2M, CNST, CC2D1A, BRME1, APTX, SIRT2, NFKBIB, MYL12B, ZNF561, GTPBP3, EXOSC3, TIMM10, KRR1, HNRNPUL1, VTA1, NSFL1C, NMBR, DUT, CDKL3, CLPTM1, SUPT6H, SDF2, MRPL53, ALKBH3, NFATC2IP,
TSG101, GORAB, THOC5, TRIM37, MAP3K7, TRAPPC6A, RBBP5, PGS1, BLOC1S3, HEATR1, MYO9B, HAUS8, IPO4, TMCO1, FBXO8, CEP44, TPM3, RAVER1, SSNA1, ANAPC2, PGAP3, ERBB2, CHERP, ZBTB6, BIN3,
GTF2H2C, INTS12, GSTCD, SYF2, PRMT3, GTF2H2C_2, FANCE, NUBP1, NIP7, COG8, STOML2, RNPS1, NOL6, DCTN4, CHAF1A, ELP3, SART1, PARD6A, ACD, SH2B1, EMC4, LSG1, ZNF268, ZNF846, JOSD2,
VPS33A, POLR2J3, NFKBIL1, ATP6V1G2, SART3, ISCU, DHX8, SLC25A46, PMS2, AIMP2, DHDDS, CEP295, LRRC47, PPME1, C2CD3, DDX18, NMNAT1, LZIC, ZNF557, SIVA1, SLC1A5, ALG10, WBP1L, TM9SF4, MAGOHB,
CHCHD5, POLA1, TPD52L2, PARS2, PSMB6, FDXACB1, CFAP68, CENPA, FBXO38, SPTLC1, FANCG, TMEM203, TFIP11, NDOR1, KAT5, MAGOH, EBNA1BP2, CFAP57, ATAD3B, DCP1A, NUDT1, MRM2, HTR5A, GTPBP1, MORF4L2,
TAF12, PPRC1, ALG10B, FKBPL, ANAPC5, FEM1A, SHQ1, ANAPC15, DDOST, PDCD6, TAOK2, B3GAT3, RAD9A, UFC1, CFAP20, ZFAND2A, TTC14, SF3B2, RBSN, LLPH, CHCHD2, C19orf25, RANBP3, MLEC, UQCRH,
LRRC41, CRKL, RPIA, TRAPPC4, RPS25, METTL3, BCAS2, YEATS4, RUVBL1, PGAP2, RRP12, DPP3, SNRNP200, MVK, ZSCAN25, ERI3, STX16, PRPF6, RAD18, GOSR2, WDR3, GDAP2, MTRF1, SPATA33, EDC3,
MRPL33, CCDC59, BLM, MIS12, DERL2, DNAJC24, DCDC1, STK40, FMC1-LUC7L2, FMC1, SAP30BP, RECQL5, HARS2, HARS1, WDR36, MGAT1, CDCA7L, CCDC86, ZNF184, DCLRE1B, AP4B1, SECISBP2, RBM28, SNRPB2, GTF2H2,
IKBKG, G6PD, BRF2, OXSR1, DDX39B, TMEM87A, GANC, PTRHD1, PSMA6, CENPO, EPRS1, MED10, ASF1B, TMPO, KPTN, HIGD2B, BBS4, ZNF133, SLC12A4, CCDC97, ATAD3A, NCAM2, MATR3, BLOC1S5, UBL5,
TOR1AIP1, TMEM101, HGS, ARL16, MKRN3, LARS1, DDB2, UTP11, CARD8, HPF1, TMEM94, ZBED8L, DHTKD1, NHLRC2, DCLRE1A, YME1L1, CFAP410, IDH3B, SNRPD3, GUCD1, GGA1, PUM3, UBXN8, TTC16, PTRH1,
RPL38, NUDT9, GOLGB1, ZSCAN5A, TMEM259, CDC37, ZZEF1, CYB5D2, RIC8A, BET1L, ERCC5, TTC23, LRRC28, SELENOH, DPAGT1, TTC1, HARBI1, ATG13, TMEM234, EIF3I, EIF3F, GTPBP4, POLR2K, EPN1, MED18,
CYREN, AP1M1, RBM23, ADPRS, WDR4, SDHAF3, HLTF, WDR53, FBXO45, FBXW7, AP1G1, SYCE2, SCAND1, DLAT, TEDC1, PRORP, PPP2R3C, PPAN-P2RY11, PPAN, ATR, RACGAP1, SPHK2, RPL18, LRRCC1, MPZL3,
C1D, CAMTA1, SH3BP5L, MRPL40, HIRA, C1orf74, SRSF2, MFSD11, FBXL19, NUCB2, NDUFS7, LSM5, SIK2, LEO1, DDX42, CCDC47, ATP2A1, ADAT1, TMEM186, SZRD1, PMM2, COA6, FBXL18, RPL6, MTAP,
ZNF394, SLC35E1, NPRL2, CYB561D2, NOL11, PDCD11, MRPL55, ATP5MK, TSTD2, NCBP1, PNISR, SEC31A, NRAS, AAR2, SIRT6, PDAP1, BUD31, ANKRD24, ZKSCAN4, PRAME, SERP1, EIF2A, ZNF343, UBE2Q1, NR1H3,
ACP2, SNRPD1, LCMT2, BBS10, MAPDA, LAMTOR5, ATG5, NFX1, DUS3L, CCDC124, ZC3HC1, TBP, PSMB1, DPH2, BPGM, UBLCP1, FASTKD4, MANBAL, HEMK1, BRPF1, VIRMA, TRMT112, PRDX5, ZSWIM3, ACOT8,
COG3, HNRNPA1L2, GHITM, SPSB3, FBXW9, H4C11, CDT1, ADPGK, TFPT, PRPF31, DPM3, RAB5A, PSMC3, EFHB, DHPS, ABT1, RRP15, MITD1, TMEM18, MAN2C1, ZSWIM8, AGBL3, ZNF26, NDC80, METTL4,
TRMT10A, SEC24C, MTTP, HMCES, AAAS, ZNRD2, ZWILCH, RPL4, SLC25A53, MRPL3, TRMT44, ACOX3, SLC25A32, PSMC4, DCAF13, DNAJC9, CYBC1, LOC389831, PPP5D1P, MTR, LOC112694756, CALM3, EDEM2, ZNHIT6, MVB12A
